Organism: Homo sapiens
Source: Enrichr library Rare Diseases AutoRIF ARCHS4 Predictions
Set type: genes associated with a disease
Resource: https://amp.pharm.mssm.edu/geneshot/

Genes (200):
ABCC1, ADAR, ADCY7, ADORA2A, AKNA, AMPD3, ANAPC2, AP5B1, AP5Z1, ARAP1, ARHGAP30, ARHGAP4, ARHGAP45, ARHGEF1, ARHGEF18, ARHGEF2, ARID5A, ATXN2L, BCL3, CCR5, CD274, CD4, CD40, CD53, CEBPB,
CH507-9B2.1, CHMP4B, CHST11, CLASRP, CMTR1, CRTC2, CSK, CTSZ, CYTH1, DCAF15, DENND4B, DHX58, DNM2, DOCK2, DOCK8, DOT1L, DUSP5, EFHD2, EHBP1L1, EHD1, ELF4, ELL, EMILIN2, EML3, FBRS,
FMNL1, FOSL2, FURIN, GAK, GBP2, GMIP, GNAI2, GPR132, GRAMD1A, GRINA, GRK2, GRK6, GRN, HCK, HCLS1, HELZ2, HLA-A, HLA-B, ICAM1, IGF2R, IL10RA, IL4R, IRF1, IRF5, IRF7,
ISY1-RAB43, KDM2A, KDM5C, KHNYN, KLF13, LAPTM5, LCP1, LCP2, LGALS9, LILRB1, LILRB2, LILRB4, LITAF, LYN, MAN2B1, MAPKAPK2, MBD2, MGAT1, MLLT6, MOB3C, MSC, MX2, MYH9, MYO1G, MYO9B,
N4BP1, NBEAL2, NCF2, NCKAP1L, NFKB1, NFKB2, NFKBIE, NINJ1, NLRC5, NOD2, OAS2, OGFR, OSCAR, PACS1, PARP10, PARP12, PARP14, PFKFB3, PHRF1, PIK3AP1, PIK3CD, PIK3R5, PILRA, PIM3, PLEKHM2,
PLEKHO1, PML, PPP1R18, PPP1R9B, PPP6R1, PRKCD, PTK2B, PTPN1, PTPN6, RAB35, RAPGEF1, RASSF5, RELB, RELT, REXO1, RFTN1, RIN3, RIPK1, RNF19B, RNF213, RPS6KA1, RUNX3, SBNO2, SEPTIN9, SF1,
SH3BP1, SIGLEC1, SLAMF1, SLAMF7, SLC15A3, SMAP2, SOCS1, SOCS3, SQOR, STAT5A, STAT6, STK40, STX11, SUN2, SZRD1, TAP1, TBC1D2B, TCIRG1, TEP1, TGFB1, THEMIS2, TICAM1, TLN1, TLR2, TMEM127,
TMEM259, TNFAIP2, TNFRSF14, TNFRSF1B, TNIP1, TRAF1, TRAPPC10, TRIM25, TYK2, TYMP, UBALD2, UNC93B1, UPF1, USF2, USP12, VASP, VAV1, WDR1, WDR81, WIPF1, XAB2, ZC3H12A, ZDHHC5, ZNF710, ZNFX1

Gene list: Multiple myeloma
